# Insulin-like growth factor 1 resistance to

Organism: Homo sapiens
Source: Enrichr library Rare Diseases GeneRIF ARCHS4 Predictions
Set type: genes associated with a disease
Resource: https://www.ncbi.nlm.nih.gov/gene/about-generif

Genes (200):
SZRD1, P4HB, DVL3, MYOF, CAPNS1, GNB1, SCRIB, CARM1, UBE3C, SHC1, FAM168B, LRP5, APP, PICALM, MAPKAPK2, CD151, KIF13A, NOMO2, GCN1, ARFGEF2, ITGB5, LMNA, FGFRL1, INF2, CENPB,
AKT1, CLUH, CERS2, UBE2Z, TRIO, PALM2AKAP2, ARHGAP35, MAFK, NPLOC4, NCOR2, ANO6, TAOK2, SELENON, GRINA, SEPTIN9, ATN1, LRP1, SLC4A2, EIF4G1, UBR4, SNX9, TMEM63B, H6PD, TFE3, KIF1C,
MYH9, PCNX3, NOMO1, ARHGEF11, CAVIN1, GBF1, ZFP91, SCAF1, BOK, ADIPOR2, CTNNA1, GANAB, FLII, LAMB1, RAB11FIP5, BCAR1, TGOLN2, EVC, FKBP10, PIEZO1, ERF, ZC3H7B, SH3PXD2A, DAG1, HNRNPUL1,
TMEM184B, SEC61A1, INTS1, ANKRD52, FLNB, ERGIC1, ZSWIM8, LASP1, AP3D1, CHPF2, MPRIP, HUWE1, ECE1, BPNT2, ITGB1, NUCB1, OSMR, SPTBN1, CALR, HDLBP, FLNA, BCL9L, MINK1, CAPN2, PLXNB2,
GPR107, MYO1C, INPPL1, PRRC2A, NUMA1, PARVA, CLTC, ABCC1, MGAT4B, CRIM1, CKAP4, ADAM9, NOTCH2, CHPF, CUEDC1, LAMC1, RAD23B, DAB2IP, RRBP1, EPAS1, SLC12A4, TRIP12, GPC1, ACTN1, LRRC59,
ESYT2, MOGS, TEAD1, CLPTM1, IGF2R, ARHGEF17, SYDE1, ADCY6, SMTN, PTPN11, TLN1, TRAM2, CDC42BPB, CTNND1, EHD2, SNX33, CIC, SETD7, NIBAN2, DLST, TIMP2, TM9SF3, NOP9, BAG6, ABL1,
CPD, UBE2H, KIRREL1, CNOT12, SMG5, CEP170B, NACC1, PXDC1, ZDHHC5, ATP2A2, TBC1D9B, PTPN23, GNG12, PHRF1, LAMP1, ISY1-RAB43, FNDC3B, CRTAP, CDC42EP1, TMEM127, TNS3, FAM120A, MBTPS1, AFF4, MRC2,
RHBDF1, MAP4, ATRN, NID1, MMP14, NDST1, APH1A, LAMB2, RAB35, ACTN4, IRS1, UPF1, SEC16A, NFE2L1, TPM4, SUPT6H, SURF4, SDF4, KDM5C, EXT1, SLC39A7, LRP10, BLTP2, SKI, FKBP9
